Organism: Homo sapiens
Source: miEAA, miRPathDB GO Biological process mature

microRNAs (10):
- hsa-miR-200a-3p
- hsa-miR-200a-5p
- hsa-miR-218-5p
- hsa-miR-29a-3p
- hsa-miR-3201
- hsa-miR-34a-3p
- hsa-miR-378b
- hsa-miR-422a
- hsa-miR-4791
- hsa-miR-494-3p

microRNA set: regulation of myelination
